# response to growth factor (GO:0070848)

Organism: Mus musculus
Source: miEAA, GO Annotations indirect mature

microRNAs (27):
mmu-let-7b-5p, mmu-miR-101a-3p, mmu-miR-124-3p, mmu-miR-1264-3p, mmu-miR-134-5p, mmu-miR-138-5p, mmu-miR-149-5p, mmu-miR-150-5p, mmu-miR-155-5p, mmu-miR-15a-5p, mmu-miR-17-5p, mmu-miR-181a-5p, mmu-miR-182-5p, mmu-miR-190a-5p, mmu-miR-199a-3p, mmu-miR-19b-3p, mmu-miR-200c-3p, mmu-miR-214-3p, mmu-miR-21a-5p, mmu-miR-29b-1-5p, mmu-miR-29b-3p, mmu-miR-324-3p, mmu-miR-340-5p, mmu-miR-342-5p, mmu-miR-362-5p,
mmu-miR-709, mmu-miR-758-3p
